Organism: Mus musculus
Source: Gene Ontology annotations
Aspect: biological process
Evidence codes: IBA biological aspect of ancestor; IDA direct assay; IEP expression pattern; IMP mutant phenotype

Genes annotated directly (7):
- Cadps (Ca2+-dependent secretion activator): involved in, IDA (occurs in hippocampal formation) PMID:25719439; IMP (occurs in hippocampal formation) PMID:25719439
- Rims1 (regulating synaptic membrane exocytosis 1): involved in, IDA (occurs in hippocampal formation) PMID:31679900; IEP (occurs in hippocampal formation) PMID:31679900; IMP (occurs in hippocampal formation) PMID:31679900
- Snap25 (synaptosomal-associated protein 25): involved in, IDA (occurs in hippocampal formation) PMID:28404788; IEP (occurs in hippocampal formation) PMID:28404788; IMP (occurs in hippocampal formation) PMID:28404788
- Stxbp1 (syntaxin binding protein 1): involved in, IBA
- Stxbp2 (syntaxin binding protein 2): involved in, IBA
- Stxbp3 (syntaxin binding protein 3): involved in, IBA
- Syt10 (synaptotagmin X): involved in, IDA (occurs in glutamatergic synapse; occurs in olfactory bulb) PMID:28683263; IMP (occurs in glutamatergic synapse; occurs in olfactory bulb) PMID:28683263

GO term: presynaptic dense core vesicle exocytosis
The secretion of molecules (e.g. neuropeptides and neuromodulators such as serotonin and dopamine) contained within a membrane-bounced dense in response to increased presynaptic cytosolic calcium levels.
Identifier: GO:0099525
Parent terms: is a calcium ion-regulated exocytosis of neurotransmitter; is a neuronal dense core vesicle exocytosis
